MP_LARGE_URETER
Mus musculus, MSigDB 2026.2.Mm, Mammalian Phenotype Ontology

increased size or length of the tube that conducts the urine from the renal pelvis to the bladder

Exact source: MP:0003585

Members (5):
- Agtr2 (angiotensin II receptor, type 2)
- Bmp5 (bone morphogenetic protein 5)
- Dlg1 (discs large MAGUK scaffold protein 1)
- Gata2 (GATA binding protein 2)
- Ret (ret proto-oncogene)
